Organism: Homo sapiens
Source: Harmonizome dataset GO Biological Process Annotations 2025
Set type: biological process
Association: gene-biological process associations from curated gene annotations
Measurement: association by literature curation

Genes (32):
ABI2 ABI3 ARC ARHGAP44 ARMCX5-GPRASP2 CAMK2B CAPRIN1 CAPRIN2 CDK5 CDK5R1 CUX2 DBN1 DHX36 EFNA1 EPHA4 IL1RAPL1 KIF1A LRP8 LRRK2 LZTS3 NGEF NLGN1 PDLIM5 PPFIA2 PTPRD
RELN SHANK3 SIPA1L1 SRCIN1 TANC2 VPS72 ZDHHC15

Gene set: regulation of dendritic spine morphogenesis
Any process that modulates the rate, frequency, or extent of dendritic spine morphogenesis, the process in which the anatomical structures of a dendritic spine are generated and organized. A dendritic spine is a protrusion from a dendrite and a specialized subcellular compartment involved in synaptic transmission. (Gene Ontology, GO_0061001)
Link: http://amigo.geneontology.org/amigo/term/GO:0061001
